Organism: Homo sapiens
Source: Gene Ontology annotations
Aspect: biological process
Evidence codes: IBA biological aspect of ancestor; IDA direct assay; IEA electronic annotation; IMP mutant phenotype; ISS sequence or structural similarity

Genes annotated directly (4):
- NEU3 (neuraminidase 3): involved in, IDA PMID:26251452
- SH3GL3 (SH3 domain containing GRB2 like 3, endophilin A3): involved in, IEA
- UBQLN2 (ubiquilin 2): involved in, IMP PMID:18199683
- UNC119 (unc-119 lipid binding chaperone): involved in, ISS; IBA; IEA

GO term: negative regulation of clathrin-dependent endocytosis
Any process that stops, prevents or reduces the frequency, rate or extent of clathrin-mediated endocytosis.
Identifier: GO:1900186
Synonyms: down regulation of clathrin coated pit-dependent endocytosis; down regulation of clathrin-dependent endocytosis; down regulation of clathrin-mediated endocytosis; down-regulation of clathrin coated pit-dependent endocytosis; down-regulation of clathrin-dependent endocytosis; down-regulation of clathrin-mediated endocytosis
Parent terms: is a negative regulation of receptor-mediated endocytosis; is a regulation of clathrin-dependent endocytosis
Regulates: negatively regulates clathrin-dependent endocytosis
